Organism: Homo sapiens
Source: miEAA, miRBase Seed family mature

microRNAs (1):
- hsa-miR-1207-3p

microRNA set: CAGCUGG
